Set: H3K4me3_MEL cell line_mm9_1
Species: Mus musculus (genes given as human orthologs)
Database: Harmonizome dataset ENCODE Histone Modification Site Profiles
Set type: histone modification site profile
Association: gene-histone modification site profile associations by modification of histone near gene in cell line
Measurement: histone DNA-binding by ChIP-seq

Genes (2163):
CNNM4 C19orf81 COA8 DDX31 ALDH3A2 C2CD3 AKR1B10 CYB5R4 CNNM2 CCNL2 ABCE1 DEK ADAP1 DGCR2 HROB ADA DAND5 CEP70 AQP11 DDIT3 CHRNB1 CPSF6 AGK ARNT ASB6
CENPM CDKN2AIP AP2M1 ARAP3 ABHD5 AMPD2 CENPL BCL2L2 ABCB6 ARID3A CDV3 ATIC ALS2 CEP57L1 DNM2 CCNA2 ATP5MF COMMD6 CAMSAP1 AIP CCDC25 DDX56 DNMT3B APAF1 CIRSR
CBARP ARRB1 DHX35 CCNT2 AP1AR C2orf76 AVPI1 ANO10 CLCN6 ATP5IF1 C16orf54 CENPA CHERP CXorf38 ATF3 BRCC3 DNASE2 CCT4 ARPP19 ATXN1L DDX55 INAVA C19orf25 ASTE1 BRMS1
DEPDC1B DEF6 COMMD2 CLCN3 DBF4 CYSTM1 AEBP2 BRD4 CLIP2 CENPV ATP6V0A2 AMBRA1 ATG4D AGPS CCT8 DNALI1 BOLA1 DMAC2L ATAD2 ARAF DGAT2 BCL2L12 C4orf33 BRCA2 AZIN1
B4GALT3 CARF ALDH9A1 COX7C ARHGAP30 ATP5F1C ATP5MJ DCAF13 BBX BRWD3 ZFTA ATXN2L COMT BIRC5 ATP6V1F COX16 AP2S1 CIAPIN1 C8G CCT7 CCND3 CKAP2 BAX DANCR CLN3
BNIP3L TASL DENND4A CENPP AP1S2 CLSPN ADSL CENPO BMPR1A DNAJC24 CHMP1A CHMP1B CETN3 CA13 ADCK1 AHCY COG1 CBX7 CNOT1 ANXA4 CNBD2 ATN1 CACNB3 ARL6IP5 AGAP3
CD82 ADCY6 BTK ADNP CAMK1D ADPRH CYP51A1 ATP5F1D CDKAL1 CNOT6 ATP5PO NCBP3 ANKRD27 C19orf38 CYCS CFAP210 ABI2 DCTN4 CHD1 C1orf159 DIPK2A ATF4 CHST14 CDCA3 ANAPC10
APIP DHX33 BRD3 C19orf12 CHCHD10 CDIPT C11orf58 CEP170B DHPS DIS3L ABHD18 DNAAF1 DDX3Y ACYP2 AP2A1 CLN5 CBR4 CERS2 CTU2 C19orf47 CIMAP2 COX20 ATP6V1B2 CENPI COX5A
CCT5 ASB13 B4GALT7 CGRRF1 COASY ANKRD33B CEBPD ALKBH5 CSDE1 AMER1 CMPK2 CLPTM1L CEPT1 APBB3 CCDC87 ADD3 COA4 CYB5R3 ATXN7L1 ANKRD13B ARF5 CDK16 C11orf91 DDX39A CTC1
DDX1 CTDSPL ATP5PF ACAD11 BFAR COA7 ACVR2B ABRACL ACTR1A CNOT6L C1orf54 CALU CIB2 COPS6 DEXI DNAJC27 BCAM ARL3 CASC3 ABCF2 CDCA7 ARHGAP26 ANKRD54 CRY2 DCP2
CCDC34 CEP76 COMMD1 COPS7B CPLANE1 CSE1L CDR2 ATP6V0D1 CFAP96 DNAJC19 CCNDBP1 DDX23 CCDC51 CAP1 COX14 CREB3 ATP6V1G1 COQ10B CZIB CCDC9 CPSF1 ANAPC4 CRAMP1 CDC34 CORO1B
DNPEP ANAPC5 MAIP1 ACER2 ARMCX2 HDIP1 DENND6B AKR1E2 CDK5RAP1 CEP15 CSTA CLCF1 CORO1C DNAJC2 DDX54 DDX43 ANKRD17 ATG2A ADAMTSL4 CREBBP B3GALT6 DHX57 CSTF1 CLTA DGKZ
AP3S2 BOLA3 BLMH AEN DGKQ DCXR COA6 CSNK1D DCLRE1B DNAJA4 RLIG1 ATP9B DDX6 CCDC117 ZSWIM9 CCDC88A ADIPOR1 CERS1 BRIP1 ADPGK CYB561D1 AKT1S1 DORIP1 CTBP2 COQ9
CDK2 B4GALNT2 BTBD2 AGBL5 CCDC18 RTRAF C1orf174 AFG3L1P BRDT BOP1 DCP1A ATXN10 HAPSTR1 CHCHD4 CFDP1 CFAP68 ANKRD16 CKLF BBLN ATP1B2 QTGAL MAPDA BLOC1S3 CNIH4 CCDC15
ADGRE5 CDCA2 APLP2 BAIAP2 DNAAF5 CHMP7 TEDC2 CDIP1 DCAF15 CTDNEP1 CRTC3 CANT1 ADAMTS6 CDC37L1 CRBN COMMD7 TLE5 B2M COMMD8 ARCN1 DDX51 DNAL4 DFFA BUD31 ANG
DENND4B BAZ1A CCNG1 ARMH3 ACAD9 DBNDD2 ARPC1B ATP7A ARMH1 C3orf38 CCDC85C ATP6V1E1 ASB1 CARNMT1 CEBPB HPF1 ATP8B2 CDKL3 CAMLG CAPZA1 CACNA1F CDK17 API5 CCSAP CYB561A3
CSF1 CCDC61 DDX11 ARL4A AGTPBP1 FERRY3 CNNM3 ARL5A CAD ACTN1 COA5 BIRC3 APMAP CDNF CDC37 CDK13 CMTM6 BAG2 ACBD6 DNLZ CCNL1 AIRIM CLMB ACTR3 CFAP418
CALM2 DCAF6 CHLSN ARF1 AKR1A1 BRAT1 CCNB2 DGCR8 ATG16L1 CCDC181 CTTN GET3 CENPN COQ2 C16orf86 B4GALNT1 CCDC32 CREBL2 ADI1 ASPA ABCF1 AAAS CCDC138 ACADS CASP7
CCNC SPACA9 TMEM266 ARHGAP11A CCRL2 CAPRIN1 ACTR8 CR1L BAP1 CCDC9B APEX2 DICER1 DAZAP1 ALDH1L2 CASD1 ALAS2 ATP5F1A AGFG1 BCAP31 ACTR2 DDX10 ALKBH7 ABHD17A ARL10 CCS
CREB1 CREBRF CAPG CAPZB CCDC43 CFAP410 CLCN5 AMDHD1 CROT ARL14EP ACTR6 ARIH1 AGGF1 ALG13 CYTH1 AHDC1 PGGHG BRK1 ATAD2B ANP32E CSTF3 DCTN2 ACAT2 DNAJC21 CEP128
COQ7 ATP6V0B ATG3 DCAKD BRPF3 CDK20 CRIPT COG7 AZIN2 D2HGDH CEP55 ADSS1 BCL2L13 CDC45 CITED4 BCL2L1 ABL1 CUEDC1 ATP6AP2 BZW2 CMPK1 DNA2 DENND3 DAD1 ABCA5
METTL26 CRIP2 CA2 CHAC1 CDK2AP1 AMFR ATF1 AVEN DENND1C CHPF CIRBP C9orf78 ACSL4 CLK1 ASCC3 ACTR5 CLTB CIT DDAH2 CTPS1 CCDC146 C7orf25 FAAP24 ARHGEF11 CCDC28B
CRLS1 CISD1 DERL2 DCUN1D1 CDCA5 ALAD C2orf68 ACOX1 DIMT1 CTNNAL1 DCPS CNTROB ANAPC16 C17orf100 ATG4A CBFA2T3 CBL CCDC47 DNAJB1 DNMT3A CDK8 CTR9 AIMP1 CDPF1 KYAT1
CHD3 INTS11 DHX58 INTS15 CEP72 AP1S3 CHD6 ARSG DMBX1 COX7A2 CDC42SE1 COX5B ASXL2 DGKE CDK4 BZW1 DCLRE1C CSNK1G2 DCAF12 CPAP CLK3 BOD1L1 CMTM4 ATP6V0C DHRS7B
CWF19L2 ATG2B C1orf21 TRAPPC14 CCDC71 DOCK4 CHCHD6 ATXN2 COPB2 ANP32B COMMD5 CHEK1 CCDC167 CSNK1G1 C22orf23 BTBD8 CRKL COPS3 C2orf81 DNAJC3 ALG11 ACOT2 CAPN5 AP5Z1 CNOT11
CACUL1 DBI C1QBP B3GNT8 CYB561 ATXN7L2 ARL8A CHORDC1 DDX49 CLIC4 AHSA2P C9orf85 DDT BPHL DHTKD1 DCK ASPH CNOT10 CWF19L1 CNR2 ACADM ANKS1A DIS3 BAG6 CUL1
DENND6A CDK5RAP3 ABHD11 ASAP1 AHCTF1 CHD1L ANKRD13C CHCHD1 COG8 CASP2 ABCD4 DIAPH1 C6orf141 BLZF1 CDC42EP2 CALR3 CUL7 C6orf120 SHFL APPBP2 CITED2 FAM241B DCAF11 NKAPD1 ATXN3
CLUH CD164 CEP85L COX6A2 CLIC1 ARHGEF39 DNAJC14 CPNE3 LTAP1 CMIP CDC5L CABIN1 AARS2 ACAD8 DCBLD1 ABHD17B BCS1L ALG9 ALDH7A1 CENPT BCAR1 ABI1 CCDC86 ARL6IP1 BET1
RAB5IF ANXA3 DNAAF2 ALDOA AKAP8 DCAF17 BRF2 AP1G2 ATP2B1 ACYP1 DMAP1 COQ10A ATL1 CTNNB1 CCDC71L ATP11A DHX38 ABCD1 DNAJC8 CRTAP CD248 DLEU2 CDKN1B CDKL4 CAP2
NOPCHAP1 CDK19 BMS1 ATG9A CINP C1D UTP25 DHCR24 ATG12 ANAPC11 CHRAC1 ATAT1 DDX24 ATP2A2 ADK ACTR1B CHSY1 AHSA1 FSAF1 GRK2 CKS1B ATP6AP1 DIDO1 B3GALNT2 ARPC5L
CD55 ARRDC2 DESI2 CNPY3 CYTH3 ARMC6 ARHGAP4 COMMD3 CAT ANKFY1 ATMIN ARFIP1 DAPK3 ANKLE1 AIMP2 AQP9 FAAP20 BTAF1 BORA CWC15 CASP9 DEPDC5 DHFR ALG1 BTRC
COTL1 CCSER2 CKS2 DLD DBP CHAF1A AZI2 CRNKL1 BCAS3 AGTRAP CAPNS1 BID C1orf50 CEP83 ANKRD12 C19orf44 AP5S1 CRK ATE1 ALKBH2 COMMD4 CDKN2B DDX39B AASDHPPT ATAD1
DCBLD2 DEPTOR C8orf58 ARFGAP2 DHX37 DNAJC30 CEP85 CNDP2 CCNB1 CDKN2C BECN1 BBS5 ASF1B ANLN AP3D1 ARPC1A DNAJB6 ARIH2 CRELD2 BIK CCDC40 ANKRD37 ATG4C ZFTRAF1 INTS6L
ACD BCLAF1 ARHGAP35 TMEM250 ADAM15 ACVR1B CCDC14 ACTB APOBEC3B ARAP1 ADNP2 BSG CCL25 GON7 CELF1 BLOC1S5 CCDC174 COPS5 CHAC2 DNPH1 CREBZF APBB1IP DDX25 NDUFAF8 MRNIP
CSNK2A1 DNAJC9 DDN DNTTIP1 DNASE1L1 ATP6V1H CDAN1 ACP2 DMXL2 CUTC ATG14 ADCK5 ADAM17 ANKRD46 ABL2 CRCP BACC1 ARL6IP4 ARHGEF12 CDKL5 ADORA2B DOCK2 CCNF CMAS CTH
ATP13A2 ANKS3 ATP13A1 CDK9 CABP1 BMP2K DNMBP CCDC171 BST2 ABCA3 COQ5 ARF4 COQ8B ANKRD39 CAPZA2 BTC CAMSAP3 CDC42EP3 CHTOP CTDSP1 SPMIP4 ASAP2 NAXE DAP3 CCDC159
ALAS1 CTNNBIP1 ACBD5 CCDC127 DNTTIP2 BPGM ABCC1 CWC27 BLVRA DARS1 CEP68 AATF AFF3 CATSPERD BATF RIOX1 C1orf74 COLGALT1 ADAMTS3 AP4M1 CREG1 BTBD7 CLDN12 IFT38 WASHC3
BBC3 DCAF7 ACOT13 CBLL1 ATPAF2 AGL ABCB8 BKGD ASL CAND1 DNAJB2 ANO8 CCNI ANAPC2 CD74 CDCA7L CLEC16A ATP5F1B CAMKK2 ADAMTS20 AGTR1 CAPN7 ATF7IP C1orf198 CC2D1B
AUP1 ARMC1 CMC2 C12orf56 NAXD ATL3 ATP13A3 CAB39L DNAJC25 RMP64 ARMC9 CDC7 GPAT3 CLCC1 CALM3 CPQ ACP6 AFF4 AQR CLTC DHRS3 TWNK ARHGAP39 BBS12 C2orf42
CDC6 BTBD10 ART4 CNPPD1 ANGPT1 DKC1 DLST DEGS1 CDK11B CHCHD5 ADCY7 CCNG2 CRISP2 CAAP1 SPRING1 CYB5D1 ABLIM3 CCAR1 AKR7A2 CDC25B DDIT4 ARL2BP DLG1 CWC22 CTCF
CAMK2N2 BDP1 CNOT8 DDOST ARL13B CTSC DEPDC1 BTG1 BUB1 AGO3 ATG5 CTSE BLVRB HDHD5 ALDH6A1 ANP32A BCL11A DNAJC10 DDX46 ASB15 BEX4 CD1D CDC25A BRD9 COL1A1
RIMOC1 AUH BHLHE40 FAM174C CHTF18 DDX47 DKKL1 ATF7 AFMID BPNT1 DIS3L2 CRLF3 AK4 MOSMO CCDC92 BHLHA15 ACAP2 AASDH AIFM3 CDC25C CSNK1E AIFM2 CFL2 CMTM8 DNAJA3
BET1L FIMP1 INTS13 CCM2 ACLY DMXL1 CFAP57 ACSF2 ARL5B PRMT2IP CNOT4 CORO1A DHODH DNAJB4 VPS35L KNL1 CASP3 C1GALT1C1 ABCA1 DDX41 C1orf162 DOCK6 CDK12 AK3 ACTR3B
ARHGAP9 CCNH CPNE1 CLP1 C5orf52 AP2B1 CHPT1 CLPP ATRAID C6orf62 ASRGL1 BLOC1S4 SAMTOR CDCA8 BCL7A DAXX CARHSP1 CHM CEP63 CHPF2 CACTIN ACIN1 CCHCR1 DNAJC12 C1R
AP5B1 CUX1 CFL1 CCDC59 CMTR2 CHMP6 CDC123 CERS5 CHST12 COPS4 CHKA DNAJB9 ACOT4 BABAM2 CYFIP1 ARSK ASAP3 CEP164 CLASRP CHMP2B CYLD CYB5R1 AFG3L2 CDC27 ABHD14A
CCZ1 VPS50 DFFB C17orf58 CLHC1 AFTPH CCNE2 CFAP52 CD320 COX15 CARS2 RMC1 BMPR2 AP5M1 MACIR DDX60 APBA3 CCPG1 C1orf35 CYB561D2 CCDC88C AHNAK CYTH2 ALKBH6 CAMSAP2
BRD7 BACH1 CEP250 CHCHD3 CNOT3 RBIS ADAT3 CASP4 DCAF4 DOCK7 CNPY2 DHRS4 COX8A AKIRIN2 COX17 CYB5D2 ABCB10 C2CD2 DDX5 BIN3 CHMP5 DCP1B DECR2 CAMKK1 ATP2B4
ASXL1 ACAP1 ANKLE2 CHMP3 AAMP ARMC8 ODAD3 CBLN3 AP3M1 COPS8 C5orf15 CDC16 C20orf96 ARID4A CDKN2A ALKBH8 CNEP1R1 AURKB COPG2 DHX9 DAPP1 AMMECR1L CHMP4B ARHGAP15 C20orf173
BLCAP DHX32 DDX28 DNAJB12 ARPC5 CTBP1 AP4S1 CSRP2 CAST ATP6V1A VSIR CDK6 ASAH1 ILRUN CHST15 BBOF1 CMTM3 AMDHD2 ANKRA2 ATXN7L3 ACOT8 BUB3 RUSF1 CNTD1 MISO1
CLIP1 UTP4 ARHGEF40 BIVM SPINDOC DGAT1 AHI1 COX11 BMP8A COPB1 BTF3 ASB3 ATP5MC2 AKAP13 ATG4B ATP1B3 APOOL ATP5ME ADPRS ACBD3 DAP BAZ2A ARSB DDX52 ADGRG7
CDC20 CAMK2G DESI1 ARL16 ADD1 CCDC57 CEP19 BOLA2 CUL5 ANKRD50 BCCIP ALDH4A1 CHUK BLOC1S6 CSTF2 CDS2 CDKN3 ARHGEF9 ATG13 DNAJC16 CPEB4 CPT1A BRAF CD81 BAG4
CHST11 COPG1 AAMDC CBX5 ARFGEF1 BSDC1 ADRM1 DNAJC1 CLDN25 CHID1 CASP8 BPTF AKR1B1 ARHGDIB C12orf60 DERA CEP350 CCDC157 AMZ2 ACTR10 ATP11B C21orf91 CCDC88B CORO7 AMIGO1
FMC1 C15orf61 ADAMTS10 ARMCX3 DHX15 UQCC4 CBX8 CETN2 DHX36 CBS BICD2 ARID4B BABAM1 ABHD12 ATP5MC3 ATP6V0E1 CYTH4 AGRN B3GAT3 DIP2B CUEDC2 CFAP20 CCNE1 ANKMY2 ATXN7L3B
APH1B BIRC6 DIP2A ALPK1 DENND5A NOCT BCL2L11 C14orf93 CTNND1 DNAAF19 BYSL CCNYL1 ATG10 DMWD DET1 ARHGEF25 BORCS7 APOBR YJU2 ACAD10 COPS2 CLK2 APOO AURKAIP1 ATP6V0A1
ARHGAP33 CCDC38 CDK5 CBFB AGPAT2 APBA1 CAMTA2 ACSL5 ARID5B AOX1 CDK1 CD9 CUL2 CBX4 ALG12 CAPN2 ATP8A1 PIERCE2 CXXC1 DDX27 CLOCK DDB2 CCDC112 CRTC2 C12orf43
CLN6 CDC14A C2CD5 ARMC7 XTBD1 ARHGAP1 ANAPC1 DNAJC7 ADAM10 CSTB ABCG4 ANKRD24 ADH5 ADAT1 AMD1P2 COMP AMPD3 CUL4A ANAPC15 C16orf90 COQ3 ALG3 CEP78 CLASP2 CLCN7
ABCA7 CPPED1 CSNK1A1 DLG4 CSRNP1 ADGRV1 CHD4 ATP1A1 BTBD9 CARM1 COG3 AAGAB DLGAP5 HIKESHI FIRRM CEP104 BTG2 ALDH16A1 DNAJC5 CDH24 ARID1A CDC73 C8orf76 BCL7B C17orf75
COX4I1 ATR COX7B BOD1 CRYZ ACSL1 DNAAF9 CTSO CCDC142 ATPAF1 CYBA CDK5RAP2 CASKIN2 C1GALT1 B4GALT1 CSNK2A2 ACTG2 AKAP1 CASP8AP2 CAPRIN2 ALMS1 CTBS ADARB1 AP4E1 CYBC1
C4orf36 CHRM4 CBR1 CFAP70 CBFA2T2 AS3MT CEP44 CD99L2 ACP1 CCDC78 ARL1 BANF1 CPNE7 RIGI C1orf52 CAB39 CERCAM ASCC1 CFAP36 CENPB BLM ACSS1 ATP5PB CHEK2 CRELD1
CANX ATP10D CCDC62 BCL9 CHIC2 ADAT2 BLOC1S2 DHDDS AARS1 AXIN1 ABHD10 CA9 DDX42 CD84 BAG3 COG4 ADM2 CYB5A DDR1 C9orf40 ACTN4 CATSPER2 ATF6 ARRDC3 MTRFR
CDC42 CTSB APLP1 ATOX1 AP3M2 COX10 ACOT6 CTU1 AK8 CCNK CNP ANKRD9 CALM1 CHCHD2 GPAT4 CRIP1 CIAO1 CD151 PRXL2C COQ6 ATM MTNAP1 MICOS13 CELA1 DAGLB
CCP110 DAZAP2 CEP290 DMAC2 CRADD ACTRT3 BRF1 ARSA CEBPG CSNK2B CERK CBX2 BRIX1 CCDC50 CLPX BTD ANKZF1 ABHD14B BTG3 CISD2 C5orf22 ANKHD1 AP3B1 BIN2 ODR4
ARHGAP25 DBT C11orf71 AAR2 ARF6 ASH2L FAAP100 CD46 C6orf136 ARHGEF1 ACO2 CEP89 AGPAT1 ANKRD42 CHKB CTDSP2 DHX34 TEDC1 CTNNA1 ADSS2 CARS1 COG6 CMC1 C18orf32 DDA1
ABCF3 TMEM268 STEEP1 ARL4D CDCA4 REX1BD COX6A1 DLX1 CBLB C8orf82 CCDC97 COG2 CRYL1 ATXN1 CSNK1G3 ATP6V1G2 ABHD4 BRWD1 KICS2 APRT ABTB1 COIL ALG14 CEP57 BTNL10P
C4orf46 CBX1 DCAF5 ANGPTL4 ANKRD63 APPL1 CSRP1 CHCHD7 ATP5PD ARHGEF4 ATL2 TRIR ART3 DNAJC18 CYB5B ANKRD28 BCAP29 BAG5 ABHD8 ACAP3 DDIAS DEDD2 YJU2B ATP7B ARFGEF2
CIPC CSPP1 DBNL CCDC134 CBY1 CENPC CEP97 POLR1G ADAR ABHD16A ASS1 CD2AP DDX21 CASK ARV1 BRD1 C11orf68 ATP5MG ACTN3 DIABLO ACO1 C16orf46 CMTM7 CPEB3 SPOUT1
ANXA7 DNAI7 CEBPZ DIAPH3 ARK2N ARRB2 BCL7C CEP95 ANKRD44 CTSZ BBS9 SLC49A4 CDK18 ADRA2A COX7A2L ACTG1 CCDC22 DCUN1D3 DNAJC17 COX6B2 APEX1 CS ARHGAP19 ALDH5A1 CCDC28A
MIX23 DGUOK DDHD2 BCORL1 BUB1B ATG7 CLBA1 B3GNT1 ARL6IP6 AAK1 ALG5 BTF3L4 ARGLU1 CIART CPSF4 DERL1 DHRS1 CDC42SE2 COPZ1 ANAPC13 BICD1 DHRS13 CGGBP1 C8orf33 BCKDHA
BRMS1L DCUN1D5 CCT6A DDX50 AP2A2 UQCC6 ARPC4 DDHD1 C18ORF21 CA5B ATP6V1D CAGE1 DHX40 MTRES1 CTSA DCUN1D2 CLIC5 ANKRD10 ARFRP1 ATF6B CMTR1 DCAF8 ABHD17C DDB1 DDI2
DCPH1 AVL9 BMP1 CIZ1 DCTN5 ABCB9 DNAJB14 SLF1 CCDC6 ATXN7 TRMO DEPDC7 ABCB7 CENPF ANKRD11 DNAJC4 ARL8B COPRS DLAT TIMM29 APTX CBX6 AHCYL1 DARS2 CLCN2
ABCC5 DBR1 CD274 C9orf72 ARID2 DHRS7 DHX16 ANXA11 AGFG2 CACNB1 BRI3BP BCAT2 CENPS CENPK ASCC2 ACTMAP KYAT3 TSLIG2 CDR2L B4GALT5 CTDP1 AGA ANKIB1 CALCOCO1 ABCC10
CFAP184 CALR COX19 ANXA5 CYP20A1 CABYR ACOT9 CXCR4 CTNS CEP162 CDKL2 BCLAF3 AKAP10 DALRD3 ATG101 ACVR2A DOCK10 CASS4 ANKRD49 AURKA CLN8 ARMCX5 CYP4F3 ATP2C1 DEF8
CCDC12 C3orf18 ABHD1 CRTC1 DNAJC13 CDC42EP4 ATP11C ARMC10 DDX19B GOLM2 ATG16L2 DHX30 ARL2 AKAP9 CACFD1 CYP27A1 DCTN6 ANXA6 DNAJA2 CHFR ATP6V1C1 LRMDA ESS2 ATRX ACHE
AKTIP ANKRD40 CCDC120 DHCR7 CYC1 CHAF1B ATP5MC1 AGO1 ARMC5 BCDIN3D DDX19A ATAD3A C6orf89 ERG28 ADIPOR2 CRLF2 DMTF1 KAT14 CLK4 CPNE2 ANKRD26 AP1M1 C1QTNF6 CARD19 DHRS11
BNIP3 CEP131 BAZ1B CRYZL1 COPA CSK DDX18 ALG8 B3GNT4 CCT2 CCT3 BNIP1 AP1G1 ATRIP CAMKMT BCL10 CPSF3 CALHM2 ALG10B CCNT1 CENPW ADISSP DNM1 DCLRE1A CPSF2
ANKRD34A CHTF8 BMI1 DLEC1 DDX59 DNAJC28 CLYBL ACSS2 CKAP2L CPSF7 AMD1 DDX3X COMTD1 DGKA ALYREF DEDD APEH ASPM ALDH1A1 COX6B1 C14orf119 COPS7A CSRNP2 ACAA2 CSGALNACT2
BNIP2 CD24 CCT6B CDKL1 AGPAT5 CNN2 DNAJC11 VMA22 AP4B1 CECR2 ACADSB ANAPC7 ARID1B ADAMTSL5 ABHD13 CACYBP AKAP11 CEP152 ADAM9 CD200R1 C11orf24 ALDH2 CPXM1 ADHFE1 ACSL3
COX6C CHAMP1 CLNS1A BRD8 DNM1L AKAP8L ARFIP2 AKT1 ADCY9 AGPAT4 CAND2 BARD1 DAG1 CPEB2 C10orf88 APOBEC1 BAHD1 CLASP1 CTSD CPD ZNG1A ADAM1B BAG1 CD37 CDC23
CLPTM1 C9orf43 ATP2A3 C6orf47 CCDC124 ABCG1 AP3S1 CDK2AP2 CWC25 ARHGAP18 WDCP ATP6V1E2 BAMBI CCDC66 ANKRD13A SELENOH DLL4 C18orf54 AP1S1 DAAM1 ARHGDIA ABCB4 CEP120 PAXX C15orf40
CIC ATAD5 DCTPP1 BRPF1 DIO2 AHCYL2 DCTN1 CD44 AKIRIN1 DENND2D CDC42BPA CLSTN3 PHAF1 CDK7 B3GNT2 CYSRT1 CMSS1 CCDC137 CROCC BCAS2 CUTA B3GLCT ACAA1 CCAR2 AGO2
CENATAC CAPN10 APH1A DENND1B COQ4 ARHGAP17 ASNSD1 DHX29 BIRC2 CDC14B CAMTA1 DGKD CRAT ACY1 AVIL ANGEL1 ADO CERT1 CYGB ARPC2 BTBD1 CD48 ASB7 CPOX ACBD4
ACTL6A DNAH1 C5orf24 CDADC1 BBS2 FAM241A C2CD2L ARHGAP21 CDK10 CCND2 ACAT1 ACSF3 COA3 ARFGAP1 CCNJ AMOTL1 ARRDC1 CCDC93 CLEC2D ANKRD52 DOCK11 CENPH CAMK1 ACCS CD47
CIB1 CDC26 DMTN ARID5A ATRNL1 AMN1 CHURC1 CEP192 COG5 AMHR2 AIFM1 CPT2 ANGPTL6 ARPC3 ARFGAP3 BRCA1 COPE DDX20 DENND1A BAK1 RADX DNAJA1 CYFIP2 CENPQ CERS4
ATF5 CUL3 BBS4 DENND4C BBIP1 CISH ADPRM ARHGAP10 CFAP119 BUD13 CCDC77 ATRN APC ARHGAP12 IFTAP BCL3 CASP6 ARHGDIG ARL15 AKT2 ASPSCR1 CFAP298 AKAP7 ACOX3 DCTN3
BTN1A1 ABCD3 FNDC10 CNST ATF2 AARSD1 AMMECR1 CCNO DCAF10 CST3 CDIN1 BLOC1S1 C19orf53 CNBP ALG2 ASF1A C5orf34 COMMD10 CCNY CCDC17 CRB3 CTDSPL2 COX18 CFLAR CUL4B
ACADVL DNAJB11 ARF3 CEP41 CNOT2 LIAT1 ALKBH1 BEND3 DNAL1 AREL1 ALG6 CCDC102A C2orf69 CTNNBL1 CTSL CCDC85B CTPS2 CENPE ABCC4 CABLES2 CEP295 ABHD15 ANTXR2 EMSY ACOT7
DHX8 AFF1 ADCK2 CDC40 CNIH1 SVBP CYP2U1 AACS CPTP ACER3 CAPN1 BRAP ABCA2
